Chromatin Organization (GO:0006325)
Homo sapiens, Enrichr library GO Biological Process 2026

Set type: genes annotated to a Gene Ontology biological process
Resource: http://www.geneontology.org/

Genes (362):
ACTB, ACTL6A, ACTL6B, ACTR5, ACTR6, ACTR8, ARID1A, ARID1B, ARID2, ASF1A, ASF1B, ATAD2, ATAD2B, ATRX, BANF1, BARD1, BAZ1A, BAZ1B, BAZ2A, BAZ2B, BCL7A, BCL7B, BCL7C, BCOR, BICRA,
BICRAL, BMI1, BPTF, BRCA1, BRD1, BRD2, BRD3, BRD4, BRD7, BRD9, BRDT, BRPF1, BRPF3, C6orf89, CABIN1, CARM1, CBX3, CBX5, CCER1, CDAN1, CECR2, CENPA, CENPI, CENPW, CFDP1,
CHAF1A, CHAF1B, CHD1, CHD1L, CHD3, CHD4, CHD5, CHD6, CHD7, CHD8, CHEK1, CHRAC1, CHTOP, COPRS, CTCF, DAXX, DDX11, DDX21, DEK, DHX9, DMAP1, DNAJC9, DNMT1, DNTTIP1, DPF1,
DPF2, DPF3, EHMT1, EID3, EPC1, EPC2, ERCC6, ESR1, EZH1, EZH2, EZHIP, FAM170A, FAM50A, FAM50B, FBXL19, FOXA1, FOXP3, GATAD1, GATAD2A, GATAD2B, GRWD1, H1-5, H1-7, H2AB1, H2AB2,
H2AC11, H2AC4, H2AC6, H2AX, H2AZ1, H2AZ2, H2BC1, H2BC10, H2BC11, H2BC12, H2BC12L, H2BC13, H2BC14, H2BC15, H2BC17, H2BC18, H2BC21, H2BC26, H2BC3, H2BC5, H2BC9, H2BK1, H2BW1, H2BW2, H3-3A,
H3-4, H3C1, H3C13, H4C1, H4C7, HAT1, HCFC1, HCFC2, HDAC1, HDAC10, HDAC11, HDAC2, HDAC3, HDAC4, HDAC8, HDGF, HDGFL1, HDGFL2, HIRA, HIRIP3, HJURP, HLTF, HMG20A, HMGA2, HMGB1,
HMGB2, HMGB4, HMGN1, HMGN2, HMGN3, HMGN4, HNRNPC, HNRNPU, HP1BP3, ING4, ING5, INO80, INO80B, INO80C, INO80D, INO80E, IWS1, JADE1, JADE2, JADE3, JARID2, JMJD6, KAT2A, KAT2B, KAT6B,
KAT7, KDM2A, KDM2B, KDM4A, KDM4B, KDM4C, KDM4D, KDM4E, KDM4F, KDM5A, KDM5B, KDM5C, KDM5D, KDM6A, KDM6B, KDM7A, L3MBTL1, LOXL2, LRWD1, M1AP, MACROH2A1, MAU2, MBD2, MBD3, MCRS1,
MECOM, MIDEAS, MIER1, MIS18A, MIS18BP1, MLLT10, MLLT6, MORC2, MOS, MSL1, MTA1, MTA2, MTA3, MTHFR, MYBBP1A, MYC, MYO1C, MYSM1, NAA60, NAP1L1, NAP1L2, NAP1L3, NAP1L4, NASP, NFRKB,
NIPBL, NPM1, NPM2, NPM3, NR5A2, NSMCE1, NSMCE2, NSMCE3, NSMCE4A, NUCKS1, NUDT5, OIP5, PADI2, PADI4, PAK1, PARP10, PAXIP1, PBRM1, PCBP2, PCGF1, PCGF2, PCGF6, PCNA, PER1, PER2,
PHC1, PHF10, PHF2, PHF8, PIH1D1, PIWIL1, PML, POLE3, PRDM16, PRMT1, PRMT2, PRMT3, PRMT5, PRMT6, PRMT7, PRMT8, PRMT9, PSIP1, PSME4, PWWP2A, PWWP2B, PWWP3A, RAD54L2, RB1, RBBP4,
RBBP7, REST, RING1, RNF2, RNF8, RSF1, RUVBL1, RUVBL2, RYBP, SAFB, SART3, SATB1, SATB2, SETD4, SETD7, SETDB1, SETDB2, SF3B1, SFPQ, SIRT1, SIRT6, SKP1, SLF1, SLF2, SLFN11,
SMARCA1, SMARCA2, SMARCA4, SMARCA5, SMARCAD1, SMARCB1, SMARCC1, SMARCC2, SMARCD1, SMARCD2, SMARCD3, SMARCE1, SMC5, SMC6, SNAI1, SOX1, SOX15, SOX2, SOX9, SPTY2D1, SRCAP, SRPK1, SS18, SSRP1, SUDS3,
SUPT16H, SUV39H1, SUV39H2, SYCP3, TADA2A, TADA2B, TAF6L, TCF7L1, TET1, TFPT, THAP7, TNP1, TNP2, TOP1, TOP2A, TRIM28, TSSK6, UBE2A, UBN1, UBN2, UCHL5, UHRF1, USP36, VCX, VPS72,
VRK1, WAC, YEATS2, YEATS4, YY1, ZBTB1, ZBTB7A, ZNF143, ZNF274, ZNF827, ZNHIT1, ZZZ3
